Organism: Saccharomyces cerevisiae S288C
Source: Gene Ontology annotations
Aspect: biological process
Evidence codes: IEA electronic annotation; IMP mutant phenotype

Genes annotated directly (3):
- ITR2: involved in, IMP PMID:2040626; IEA
- CIN10 (Cin10p): involved in, IEA
- ITR1: involved in, IMP PMID:2040626; IEA

Further genes annotated to more specific terms (1):
- YFL040W (uncharacterized protein)

GO term: myo-inositol transport
The directed movement of myo-inositol into, out of or within a cell, or between cells, by means of some agent such as a transporter or pore. Myo-inositol is 1,2,3,4,5/4,6-cyclohexanehexol, a growth factor for animals and microorganisms.
Identifier: GO:0015798
Synonyms: vitamin Bh transport
Parent terms: is a organic hydroxy compound transport
Child terms with annotated genes: myo-inositol import across plasma membrane (4)
